AGL80 binding targets
Arabidopsis thaliana, Plant Cistrome DAP-seq (O'Malley et al. 2016)

Family: MADS
Product: AGAMOUS-like 80
GEO sample: GSM1925404
Assay: DAP-seq on native, methylated leaf genomic DNA
Peaks: 93
Target rule: peak summit from 1,000 bp upstream to 200 bp downstream of the gene start

Genes with a peak near their start (18):
AT1G35375, AT1G72140, AT2G01010, AT2G01023, AT3G05858, AT3G13857, AT4G13580, AT4G37560, AT5G02530, AT5G14260, emb2184, EMB2654, GR1, HB-3, HOL2, HOS3-1, PPK1, U6-26
